Organism: Homo sapiens
Source: Enrichr library Rare Diseases AutoRIF ARCHS4 Predictions
Set type: genes associated with a disease
Resource: https://amp.pharm.mssm.edu/geneshot/

Genes (200):
AARS1, ABCC1, ABCD1, ABHD12, ABL1, ABTB2, ACIN1, ACSL4, ACTN4, AHRR, AIFM2, AKT1S1, ANKRD52, AP2B1, AP3D1, APP, ARFGAP1, ARHGAP35, ARHGEF10L, ARHGEF11, ARHGEF2, ATN1, ATP1A1, ATRN, ATXN2L,
ATXN7L3, B4GALT5, BAG6, BCL2L2, BLTP2, CALR, CARM1, CCAR2, CDC42BPB, CDK16, CHMP4B, CLIP2, CLPTM1, CLUH, CMTR1, COPG1, CTIF, CTSZ, DAG1, DAGLA, DCTN1, DHX38, DHX58, DOT1L, DUSP5,
DUSP9, DVL3, DYNC1H1, EHD1, EIF3B, EIF4G1, ELK1, ENTPD6, EPOP, EXOC7, FAM168B, FBXL19, FKBP10, FUBP3, GAA, GALNT2, GANAB, GBF1, GCN1, GLUD1, GNB1, GPR107, GRINA, GRN, GTF3C1,
HDLBP, HELZ2, HIRA, HMGXB3, HTT, HUWE1, HYOU1, ICAM1, IER3, IGFBP1, INCENP, INPPL1, INTS1, KDM5C, KHSRP, LAMP1, LONP1, LRP1, LRP5, LRRC59, LSS, MAFG, MAN1B1, MAP4, MEGF8,
MINK1, MMP19, MOGS, MTCL2, MYO1E, NACC1, NAGLU, NCOR2, NCS1, NEK6, NFE2L1, NFKB2, NOMO1, NOMO2, NOP9, NPLOC4, NUCB1, OGFR, P4HB, PES1, PFKFB3, PHRF1, PKM, PLD3, PLEKHM2,
PLOD1, PLOD3, POR, PPIF, PPP6R2, PRKCSH, PRPF19, PRPF8, PRRC2A, PRRC2B, PSMD3, PTPN23, PTPRS, RAB35, RAD23B, RALGAPB, RGL1, RPTOR, RRBP1, RUSF1, SBF1, SCAF1, SDF4, SEC24C, SEC61A1,
SENP3, SEPTIN9, SIGLEC1, SKIC2, SLC12A4, SLC16A3, SLC39A14, SLC39A7, SLC4A2, SMG5, SMPD4, SND1, SNRNP200, SPHK1, SPTAN1, SPTBN1, SQSTM1, SRC, SREBF2, SRXN1, SUPT5H, SUPT6H, SYMPK, TAOK2, TBC1D9B,
TJP2, TM9SF4, TMEM63B, TNFSF9, TNIP1, TNPO2, TNS3, TRAF1, TRIM25, TRIO, TRIP10, TTYH3, U2AF2, UBA1, UBE2Z, UBFD1, UBR4, UPF1, USP19, USP5, VARS1, VAV2, YWHAG, ZC3H7B, ZDHHC5

Set: Alopecia mental retardation syndrome 1
